# NADH kinase activity

Organism: Schizosaccharomyces pombe
Source: Gene Ontology annotations
Aspect: molecular function
Evidence codes: IBA biological aspect of ancestor; IEA electronic annotation; ISO sequence orthology

Catalysis of the reaction: ATP + NADH = ADP + 2 H+ + NADPH.

Genes annotated directly (4):
- SPOM_SPAC3H5.11 (NAD/NADH kinase): enables, ISO
- SPOM_SPCC24B10.02C (NAD/NADH kinase): enables, ISO
- SPOM_SPAC1B1.02C (NAD/NADH kinase): enables, ISO
- pos5 (NADH kinase Pos5): enables, IEA; IBA

Identifier: GO:0042736
Parent terms: is a kinase activity; is a phosphotransferase activity, alcohol group as acceptor
